spinocerebellar ataxia, autosomal recessive, with axonal neuropathy 3
Homo sapiens, GenCC gene-disease validity submissions

Identifier: MONDO:0020770

Genes (1):
- COA7 (cytochrome c oxidase assembly factor 7): moderate (autosomal recessive, Ambry Genetics); strong (autosomal recessive, Labcorp Genetics (formerly Invitae)) PMID:27683825 PMID:29718187
